Compound: PD229892
Species: Homo sapiens
Database: Probes & Drugs

Targets (5):
- KMT2A (lysine methyltransferase 2A): biochemical pActivity 5.45
- CYP2C9 (cytochrome P450 family 2 subfamily C member 9): biochemical pActivity 5.05
- CYP2C19 (cytochrome P450 family 2 subfamily C member 19): biochemical pActivity 5.5
- MEN1 (menin 1): biochemical pActivity 5.45
- HPGD (15-hydroxyprostaglandin dehydrogenase): biochemical pActivity 4.85
